Organism: Homo sapiens
Source: Enrichr library CCLE Proteomics 2020
Set type: proteins with high abundance in a cell line or tissue by mass spectrometry
Resource: https://portals.broadinstitute.org/ccle

Genes (291):
NEMP2, SPATA20, KDM5B, MCCC2, PRUNE1, EEIG2, ZDHHC24, UBE2Z, ARSD, TCF25, FMC1, ARCN1, PTGR2, HSPB1, SECISBP2L, OSBPL2, PCMTD2, EXOC6, PARD6B, IST1, CRAMP1, SRP54, RGS12, ATP5MC2, FUNDC2,
DAZAP2, NELL2, HNRNPU, FRK, UPK3BL1, ZNF512B, ADRA2A, FPGS, MYO5C, TRIQK, KDELR1, BAG1, NRAS, H2AC21, ITPK1, ELP2, FCHO1, HMGB3, COX6C, SFXN2, DOLPP1, TMT1B, DNAH2, ASS1, PIGL,
H2AC4, XAGE1A, ARFGAP2, RAB22A, FBXO22, PARD6G, CLK4, N4BP3, DNHD1, POLG2, SULF2, HMGN1, ELOVL5, DCLK1, H2AX, SLC66A3, AFF3, ECHS1, PPM1D, HSD17B4, NOS1AP, ZNF66, GUSB, ANKRD39, HID1,
NMRK1, PRDX2, AP4E1, ZSWIM3, ZNF84, EPHA4, DOCK3, ZNF595, RAB40C, BCAT2, PFKL, SLC37A1, RPP21, AMIGO2, SYNPO2, ATP5MJ, SLC25A14, BCAP31, RMND1, NPRL2, SDR16C5, CLTCL1, RAB1C, GSTT1, XPC,
SLC25A10, TLK2, PSME2, DHRS4L1, SFXN1, IGSF1, MBOAT7, ACSL6, PHPT1, NUCKS1, VMA12, RPS6KB1, HSD3B7, UNG, SLC25A18, PLPP6, RBBP8, TNPO2, NPHP4, H1-4, ZNF652, ABAT, AP4M1, GPRASP1, TMEM222,
ISOC2, NME2, H3-3A, PHC3, GPD1L, PIGO, GNA13, TUBGCP5, COG2, TRIM33, CA2, SLC37A4, TMED3, SLC39A6, CACNB3, PIEZO2, FUT8, TMEM164, EVL, CYB561, GALK1, FBP2, FIS1, WWOX, USP53,
NMD3, IFI30, DNPEP, MYLK3, PPDPF, RIPK4, VAV2, TTC39A, DPP3, UGDH, DCPH1, TANC2, L2HGDH, PYCR3, SLC6A14, FKBP4, MTHFS, BTD, TMEM205, RAP2C, RFX1, TM9SF1, DTWD2, NADK, MOCS3,
PLCB1, MAOB, GAN, POLR3GL, SEMA4C, COX18, MAVS, SPR, ESYT1, LDHD, NAGLU, SLC35E1, SELENBP1, STARD10, S100A13, ACTR1B, ZNF710, MGMT, FKBP2, CELSR2, TIGD5, WDR73, PAMR1, LXN, PHYKPL,
DEAF1, F7, NHERF1, AKT2, LAMP5, EBAG9, CDIPT, VTI1B, GSTZ1, GREB1, DCXR, STK31, INPP4B, CHD6, TPD52L1, TBC1D9, PCYOX1, ELAPOR1, VEPH1, SH3GLB2, ADK, ATP13A1, TST, TRIM28, FBP1,
C11orf52, USP32, ABCA12, MT-CYB, CSNK1A1, BRWD1, CAND1, PCDHGB5, AKT1, SELENOT, USP8, SULT2B1, AP4B1, PREX1, VPS45, TMED1, HEXD, SCRN2, APRT, CRABP1, MARK3, DHRS4, UNC45A, NPEPL1, ABCA7,
RAB7B, GMPR2, DCLRE1C, HNMT, HAL, EEF1A2, ISOC1, MTM1, IRS1, ZNF703, BRIP1, ATXN7L3B, SALL4, IDI1, GFRA1, PTPA, ACSF3, ZER1, USP30, TBC1D1, SURF1, NPEPPS, CYLD, PSME1, DHRS2,
LRP4, GATA3, KYNU, HEATR6, CASKIN2, TKFC, PEX11B, GSTM3, MAP3K3, LLGL2, ZNRF1, H1-10, CRTAC1, COPG2, AP1S3, GET1

Gene list: MCF7 BREAST TenPx08
